Transcription factor: RBBP5 (RB binding protein 5, histone lysine methyltransferase complex subunit)
Organism: Homo sapiens
Source: TFLink, small- and large-scale evidence (part 3 of 5)

Targets, continued:
MRPL10, MRPL11, MRPL12, MRPL13, MRPL14, MRPL15, MRPL16, MRPL17, MRPL18, MRPL19, MRPL2, MRPL20, MRPL21, MRPL22, MRPL24, MRPL27, MRPL28, MRPL3, MRPL30, MRPL32, MRPL33, MRPL34, MRPL35, MRPL36, MRPL37,
MRPL38, MRPL39, MRPL4, MRPL40, MRPL41, MRPL42, MRPL43, MRPL44, MRPL45, MRPL46, MRPL47, MRPL48, MRPL49, MRPL50, MRPL51, MRPL52, MRPL53, MRPL54, MRPL55, MRPL57, MRPL58, MRPL9, MRPS10, MRPS11, MRPS12,
MRPS14, MRPS15, MRPS16, MRPS17, MRPS18A, MRPS18B, MRPS18C, MRPS2, MRPS21, MRPS22, MRPS23, MRPS24, MRPS25, MRPS26, MRPS27, MRPS28, MRPS30, MRPS31, MRPS33, MRPS34, MRPS35, MRPS5, MRPS6, MRPS7, MRPS9,
MRRF, MRS2, MRTFA, MRTFB, MRTO4, MS4A15, MS4A4E, MSANTD1, MSANTD2, MSANTD3, MSANTD4, MSC, MSH2, MSH3, MSH4, MSH5, MSH6, MSI1, MSI2, MSL1, MSL2, MSL3, MSMB, MSMO1, MSMP,
MSRA, MSRB1, MSRB2, MSRB3, MST1, MST1R, MSTO1, MSX1, MSX2, MT-CO1, MT-ND1, MT-ND4, MT-ND5, MT1A, MT1E, MT1F, MT1G, MT1H, MT1M, MT1X, MT2A, MT3, MTA1, MTA2, MTA3,
MTAP, MTARC1, MTARC2, MTBP, MTCH1, MTCH2, MTCL1, MTCL2, MTCL3, MTDH, MTERF1, MTERF2, MTERF3, MTERF4, MTF1, MTF2, MTFMT, MTFP1, MTFR1, MTFR1L, MTFR2, MTG1, MTG2, MTHFD1, MTHFD1L,
MTHFD2, MTHFD2L, MTHFR, MTHFS, MTHFSD, MTIF2, MTIF3, MTLN, MTM1, MTMR1, MTMR10, MTMR11, MTMR12, MTMR14, MTMR2, MTMR3, MTMR4, MTMR7, MTMR9, MTNAP1, MTNR1A, MTNR1B, MTO1, MTOR, MTPAP,
MTPN, MTR, MTRES1, MTREX, MTRF1, MTRF1L, MTRFR, MTRR, MTSS1, MTSS2, MTTP, MTURN, MTUS1, MTUS2, MTX1, MTX2, MTX3, MUC1, MUC12, MUC15, MUC17, MUC21, MUC3A, MUC4, MUCL1,
MUL1, MUS81, MUTYH, MVB12A, MVB12B, MVD, MVK, MX1, MXD1, MXD3, MXD4, MXI1, MXRA5, MXRA7, MXRA8, MYADM, MYB, MYBBP1A, MYBL1, MYBL2, MYBPC1, MYBPC2, MYBPHL, MYC, MYCBP,
MYCBP2, MYCBPAP, MYCL, MYCN, MYD88, MYDGF, MYEF2, MYEOV, MYG1, MYH10, MYH11, MYH9, MYL11, MYL12A, MYL12B, MYL2, MYL3, MYL4, MYL5, MYL6, MYL6B, MYL9, MYLIP, MYLK, MYMX,
MYNN, MYO10, MYO15A, MYO15B, MYO18A, MYO18B, MYO19, MYO1B, MYO1C, MYO1D, MYO1E, MYO3A, MYO3B, MYO5A, MYO5B, MYO5C, MYO6, MYO7A, MYO9A, MYO9B, MYOC, MYOCD, MYOCOS, MYOD1, MYOF,
MYOM1, MYOM3, MYORG, MYOZ3, MYPOP, MYRF, MYRIP, MYSM1, MYT1, MYZAP, MZF1, MZT1, MZT2A, MZT2B, N4BP1, N4BP2, N4BP2L1, N4BP2L2, N4BP3, NAA10, NAA11, NAA15, NAA16, NAA20, NAA25,
NAA30, NAA35, NAA38, NAA40, NAA50, NAA60, NAA80, NAAA, NAALAD2, NAB1, NAB2, NABP1, NABP2, NACA, NACAD, NACC1, NACC2, NADK, NADK2, NADSYN1, NAE1, NAF1, NAGA, NAGK, NAGLU,
NAGPA, NAGS, NAIF1, NALCN, NALF1, NALF2, NAMPT, NANOG, NANOS1, NANOS3, NANP, NANS, NAP1L1, NAP1L2, NAP1L3, NAP1L4, NAP1L5, NAPA, NAPB, NAPEPLD, NAPG, NAPRT, NAPSA, NARF, NARS1,
NARS2, NASP, NAT10, NAT14, NAT16, NAT9, NATD1, NAV1, NAV2, NAV3, NAXD, NAXE, NBAS, NBDY, NBEA, NBEAL1, NBEAL2, NBL1, NBN, NBPF1, NBPF11, NBPF12, NBPF15, NBPF26, NBPF3,
NBPF9, NBR1, NCALD, NCAM1, NCAM2, NCAN, NCAPD2, NCAPD3, NCAPG, NCAPG2, NCAPH, NCAPH2, NCBP1, NCBP2, NCBP2AS2, NCBP2L, NCBP3, NCCRP1, NCDN, NCEH1, NCK1, NCK2, NCKAP1, NCKAP1L, NCKAP5L,
NCKIPSD, NCLN, NCMAP, NCOA1, NCOA2, NCOA3, NCOA4, NCOA5, NCOA6, NCOA7, NCOR1, NCOR2, NCR1, NCR3, NCR3LG1, NCS1, NCSTN, NDC1, NDC80, NDE1, NDEL1, NDFIP1, NDFIP2, NDNF, NDOR1,
NDP, NDRG1, NDRG2, NDRG3, NDRG4, NDST1, NDST2, NDST3, NDUFA1, NDUFA10, NDUFA11, NDUFA12, NDUFA13, NDUFA2, NDUFA3, NDUFA5, NDUFA6, NDUFA7, NDUFA8, NDUFA9, NDUFAB1, NDUFAF1, NDUFAF2, NDUFAF3, NDUFAF4,
NDUFAF5, NDUFAF6, NDUFAF7, NDUFAF8, NDUFB1, NDUFB10, NDUFB11, NDUFB2, NDUFB3, NDUFB4, NDUFB5, NDUFB6, NDUFB7, NDUFB8, NDUFB9, NDUFC1, NDUFC2, NDUFC2-KCTD14, NDUFS1, NDUFS2, NDUFS3, NDUFS4, NDUFS5, NDUFS6, NDUFS7,
NDUFS8, NDUFV1, NDUFV2, NDUFV3, NEBL, NECAB1, NECAB3, NECAP1, NECAP2, NECTIN1, NECTIN2, NECTIN4, NEDD1, NEDD4, NEDD4L, NEDD8, NEDD8-MDP1, NEDD9, NEFH, NEFL, NEFM, NEGR1, NEIL1, NEIL2, NEIL3,
NEK1, NEK10, NEK11, NEK2, NEK3, NEK4, NEK5, NEK6, NEK7, NEK8, NEK9, NELFA, NELFB, NELFCD, NELFE, NELL1, NELL2, NEMF, NEMP1, NEMP2, NENF, NEO1, NES, NET1, NETO1,
NETO2, NEU1, NEU3, NEURL1, NEURL1B, NEURL2, NEURL3, NEURL4, NEUROD1, NEUROG1, NEUROG2, NEUROG3, NEXN, NF1, NF2, NFAM1, NFASC, NFAT5, NFATC1, NFATC2, NFATC2IP, NFATC3, NFATC4, NFE2, NFE2L1,
NFE2L2, NFE2L3, NFIA, NFIB, NFIC, NFIL3, NFIX, NFKB1, NFKB2, NFKBIA, NFKBIB, NFKBID, NFKBIL1, NFKBIZ, NFRKB, NFS1, NFU1, NFX1, NFXL1, NFYA, NFYB, NFYC, NGDN, NGEF, NGF,
NGFR, NGLY1, NGRN, NHEJ1, NHERF1, NHERF2, NHLRC1, NHLRC2, NHLRC3, NHLRC4, NHP2, NHS, NHSL1, NHSL3, NIBAN1, NIBAN2, NIBAN3, NICN1, NICOL1, NID1, NID2, NIF3L1, NIFK, NIM1K, NIN,
NINJ1, NINJ2, NINL, NIP7, NIPA1, NIPA2, NIPAL1, NIPAL2, NIPAL3, NIPAL4, NIPBL, NIPSNAP1, NIPSNAP2, NIPSNAP3A, NIPSNAP3B, NISCH, NIT1, NIT2, NKAIN1, NKAIN2, NKAIN3, NKAIN4, NKAP, NKAPD1, NKD1,
NKD2, NKIRAS1, NKIRAS2, NKPD1, NKRF, NKTR, NKX1-1, NKX1-2, NKX2-1, NKX2-2, NKX2-5, NKX2-6, NKX2-8, NKX3-1, NKX3-2, NKX6-1, NKX6-2, NKX6-3, NLE1, NLGN1, NLGN2, NLGN3, NLGN4X, NLGN4Y, NLK,
NLN, NLRC3, NLRC5, NLRP12, NLRP14, NLRP2, NLRP3, NLRX1, NMB, NMBR, NMD3, NME1, NME2, NME3, NME4, NME6, NME7, NME9, NMI, NMNAT1, NMNAT2, NMNAT3, NMRAL1, NMRK1, NMRK2,
NMT1, NMT2, NMU, NMUR1, NNAT, NNMT, NNT, NOA1, NOAZFP, NOB1, NOC2L, NOC3L, NOC4L, NOCT, NOD1, NOD2, NOG, NOL10, NOL11, NOL12, NOL3, NOL4, NOL4L, NOL6, NOL7,
NOL8, NOL9, NOLC1, NOM1, NOMO1, NONO, NOP10, NOP14, NOP16, NOP2, NOP53, NOP56, NOP58, NOP9, NOPCHAP1, NOS1AP, NOS3, NOSIP, NOSTRIN, NOTCH1, NOTCH2NLA, NOTCH3, NOTCH4, NOTO, NOTUM,
NOVA1, NOVA2, NOX5, NOXA1, NOXO1, NOXRED1, NPAS1, NPAS2, NPAS3, NPAS4, NPAT, NPC1, NPC2, NPDC1, NPFFR1, NPHP1, NPHP3, NPHP4, NPHS1, NPHS2, NPIPB2, NPL, NPLOC4, NPM1, NPM2,
NPM3, NPPB, NPPC, NPR1, NPR2, NPRL2, NPRL3, NPTN, NPTX1, NPTX2, NPTXR, NPW, NPY, NPY1R, NPY2R, NPY5R, NQO1, NQO2, NR0B2, NR1D1, NR1D2, NR1H2, NR1H3, NR2C1, NR2C2,
NR2C2AP, NR2E1, NR2F1, NR2F2, NR2F6, NR3C1, NR3C2, NR4A1, NR4A2, NR4A3, NR6A1, NRARP, NRAS, NRBF2, NRBP1, NRBP2, NRCAM, NRDC, NRDE2, NREP, NRF1, NRG1, NRG2, NRG3, NRG4,
NRGN, NRIP1, NRIP3, NRK, NRL, NRM, NRN1, NRP1, NRP2, NRROS, NRSN2, NRXN1, NRXN2, NRXN3, NSA2, NSD1, NSD2, NSD3, NSDHL, NSFL1C, NSG2, NSL1, NSMAF, NSMCE1, NSMCE2,
NSMCE3, NSMCE4A, NSMF, NSRP1, NSUN2, NSUN3, NSUN4, NSUN5, NSUN6, NSUN7, NT5C, NT5C1A, NT5C2, NT5C3A, NT5C3B, NT5DC1, NT5DC2, NT5DC3, NT5DC4, NT5E, NT5M, NTAN1, NTAQ1, NTF3, NTF4,
NTHL1, NTM, NTMT1, NTN1, NTN3, NTN4, NTN5, NTNG1, NTNG2, NTPCR, NTRK1, NTRK2, NTRK3, NTS, NTSR1, NTSR2, NUAK1, NUAK2, NUB1, NUBP1, NUBP2, NUBPL, NUCB1, NUCB2, NUCKS1,
NUCLEOLIN, NUDC, NUDCD1, NUDCD2, NUDCD3, NUDT1, NUDT11, NUDT12, NUDT13, NUDT14, NUDT15, NUDT16, NUDT16L1, NUDT17, NUDT18, NUDT19, NUDT2, NUDT21, NUDT22, NUDT3, NUDT4, NUDT4B, NUDT5, NUDT6, NUDT7,
NUDT8, NUDT9, NUF2, NUFIP1, NUFIP2, NUMA1, NUMB, NUMBL, NUP107, NUP133, NUP153, NUP155, NUP160, NUP188, NUP205, NUP210, NUP210L, NUP214, NUP35, NUP37, NUP42, NUP43, NUP50, NUP54, NUP58,
NUP62, NUP62CL, NUP85, NUP88, NUP93, NUP98, NUPR1, NUS1, NUSAP1, NUTF2, NUTM1, NVL, NWD2, NXF1, NXN, NXNL2, NXPE3, NXPH1, NXPH2, NXPH3, NXPH4, NXT1, NXT2, NYAP1, NYNRIN,
OAF, OARD1, OAS1, OAS3, OAT, OAZ1, OAZ2, OAZ3, OBI1, OBSCN, OBSCN-AS1, OBSL1, OCA2, OCEL1, OCIAD1, OCIAD2, OCLN, OCRL, OCSTAMP, ODAD1, ODAD2, ODAD3, ODAD4, ODC1, ODF2,
ODF2L, ODR4, OFD1, OGA, OGDH, OGDHL, OGFOD1, OGFOD2, OGFOD3, OGFR, OGFRL1, OGG1, OGT, OIP5, OLA1, OLFM1, OLFM2, OLFM3, OLFML2A, OLFML2B, OLFML3, OLIG2, OLIG3, OMA1, OMP,
ONECUT1, ONECUT2, OPA1, OPCML, OPHN1, OPLAH, OPN3, OPN4, OPN5, OPRD1, OPRK1, OPRL1, OPRM1, OPTN, OR2B6, OR4K17, OR51B5, OR52A1, OR52K2, OR5A2, OR5B12, OR9G1, ORAI1, ORAI2, ORAI3,
ORC1, ORC2, ORC3, ORC4, ORC5, ORC6, ORMDL1, ORMDL2, ORMDL3, OS9, OSBP, OSBP2, OSBPL11, OSBPL1A, OSBPL2, OSBPL3, OSBPL5, OSBPL6, OSBPL7, OSBPL8, OSBPL9, OSCAR, OSCP1, OSER1, OSGEP,
OSGEPL1, OSGIN2, OSM, OSMR, OSR1, OSR2, OST4, OSTC, OSTF1, OSTM1, OTOA, OTOG, OTOP2, OTP, OTUB1, OTUB2, OTUD1, OTUD3, OTUD4, OTUD5, OTUD6B, OTUD7A, OTUD7B, OTULIN, OTULINL,
OTX1, OTX2, OVCA2, OVOL1, OVOL2, OXA1L, OXCT1, OXLD1, OXNAD1, OXR1, OXSM, OXSR1, OXT, OXTR, P2RX1, P2RX2, P2RX4, P2RX5, P2RX6, P2RX7, P2RY1, P2RY2, P2RY6, P2RY8, P3H1,
P3H3, P3H4, P4HA1, P4HA2, P4HA3, P4HB, P4HTM, PA2G4, PAAF1, PAAT, PABIR1, PABIR2, PABPC1, PABPC1L, PABPC4, PABPC4L, PABPN1, PACC1, PACRG, PACRGL, PACS1, PACS2, PACSIN1, PACSIN2, PACSIN3,
PADI2, PAF1, PAFAH1B1, PAFAH1B2, PAFAH1B3, PAFAH2, PAG1, PAGR1, PAH, PAICS, PAIP1, PAIP2, PAIP2B, PAK1, PAK1IP1, PAK2, PAK4, PAK5, PALB2, PALD1, PALLD, PALM, PALM2AKAP2, PALM3, PALMD,
PALS1, PALS2, PAM, PAM16, PAN2, PAN3, PANK1, PANK2, PANK3, PANK4, PANO1, PANX1, PANX2, PAOX, PAPLN, PAPOLA, PAPOLG, PAPPA, PAPSS1, PAPSS2, PAQR3, PAQR4, PAQR5, PAQR6, PAQR9,
PARD3, PARD3B, PARD6A, PARD6B, PARD6G, PARG, PARK7, PARL, PARM1, PARN, PARP1, PARP10, PARP11, PARP12, PARP14, PARP15, PARP16, PARP2, PARP3, PARP4, PARP6, PARP8, PARP9, PARPBP, PARS2,
PARVA, PARVB, PARVG, PASK, PATJ, PATL1, PATL2, PATZ1, PAWR, PAX1, PAX3, PAX4, PAX5, PAX6, PAX7, PAX8, PAX9, PAXBP1, PAXIP1, PAXX, PBDC1, PBK, PBLD, PBRM1, PBX1,
PBX2, PBX3, PBX4, PBXIP1, PC, PCBD1, PCBD2, PCBP1, PCBP2, PCBP3, PCBP4, PCCA, PCCB, PCDH1, PCDH10, PCDH12, PCDH15, PCDH17, PCDH18, PCDH19, PCDH20, PCDH7, PCDH8, PCDH9, PCDHAC1,
PCDHAC2, PCDHB16, PCDHB9, PCDHGA10, PCDHGA11, PCDHGB1, PCDHGB6, PCDHGB7, PCDHGC3, PCDHGC4, PCED1A, PCED1B, PCF11, PCGF1, PCGF2, PCGF3, PCGF5, PCGF6, PCID2, PCIF1, PCK1, PCK2, PCLAF, PCLO, PCM1,
PCMT1, PCMTD1, PCMTD2, PCNA, PCNP, PCNT, PCNX1, PCNX2, PCNX3, PCNX4, PCOLCE, PCOLCE2, PCP4L1, PCSK1, PCSK2, PCSK4, PCSK5, PCSK6, PCSK7, PCSK9, PCTP, PCYOX1, PCYOX1L, PCYT1A, PCYT1B,
PCYT2, PDAP1, PDCD10, PDCD11, PDCD1LG2, PDCD2, PDCD2L, PDCD4, PDCD5, PDCD6, PDCD6IP, PDCD7, PDCL, PDCL2, PDCL3, PDE10A, PDE11A, PDE12, PDE1B, PDE2A, PDE3A, PDE3B, PDE4A, PDE4B, PDE4C,
PDE4D, PDE5A, PDE6B, PDE6D, PDE7A, PDE8A, PDE8B, PDE9A, PDF, PDGFA, PDGFB, PDGFC, PDGFD, PDGFRA, PDGFRB, PDHA1, PDHB, PDHX, PDIA3, PDIA4, PDIA5, PDIA6, PDIK1L, PDK1, PDK2,
PDK3, PDK4, PDLIM1, PDLIM2, PDLIM3, PDLIM4, PDLIM5, PDLIM7, PDP1, PDP2, PDPK1, PDPN, PDPR, PDRG1, PDS5A, PDS5B, PDSS1, PDSS2, PDXDC1, PDXK, PDXP, PDZD2, PDZD4, PDZD7, PDZD8,
PDZD9, PDZK1IP1, PDZRN3, PDZRN4, PEA15, PEAK1, PEAK3, PEAR1, PEBP1, PEBP4, PECAM1, PECR, PEDS1, PEDS1-UBE2V1, PEF1, PEG10, PELI1, PELI2, PELI3, PELO, PELP1, PEMT, PENK, PEPD, PER1,
PER2, PER3, PERP, PES1, PET100, PET117, PEX1, PEX10, PEX11A, PEX11B, PEX11G, PEX12, PEX13, PEX14, PEX16, PEX19, PEX2, PEX26, PEX3, PEX39, PEX5, PEX5L, PEX6, PEX7, PFAS,
PFDN1, PFDN2, PFDN4, PFDN5, PFDN6, PFKFB1, PFKFB2, PFKFB3, PFKFB4, PFKL, PFKM, PFKP, PFN1, PFN2, PFN3, PFN4, PGAM1, PGAM5, PGAP1, PGAP2, PGAP3, PGAP4, PGAP6, PGBD1, PGBD2,
PGBD3, PGBD4, PGBD5, PGC, PGCKA1, PGD, PGF, PGGHG, PGGT1B, PGK1, PGLS, PGM1, PGM2, PGM2L1, PGM3, PGP, PGPEP1, PGR, PGRMC1, PGRMC2, PGS1, PHACTR1, PHACTR2, PHACTR4, PHAF1,
PHAX, PHB1, PHB2, PHC1, PHC2, PHC3, PHETA1, PHETA2, PHF1, PHF10, PHF11, PHF12, PHF13, PHF14, PHF19, PHF2, PHF20, PHF20L1, PHF21A, PHF21B, PHF23, PHF24, PHF3, PHF5A, PHF6,
PHF7, PHF8, PHGDH, PHIP, PHKA1, PHKA2, PHKB, PHKG2, PHLDA1, PHLDA2, PHLDA3, PHLDB1, PHLDB3, PHLPP1, PHLPP2, PHOSPHO1, PHOSPHO2, PHOX2B, PHPT1, PHRF1, PHTF1, PHTF2, PHYH, PHYHD1, PHYHIP,
PHYHIPL, PHYKPL, PI16, PI4K2A, PI4K2B, PI4KA, PI4KB, PIANP, PIAS1, PIAS2, PIAS3, PIAS4, PIBF1, PICALM, PICK1, PID1, PIDD1, PIERCE1, PIERCE2, PIEZO1, PIEZO2, PIF1, PIGA, PIGB, PIGBOS1,
PIGC, PIGF, PIGG, PIGH, PIGK, PIGL, PIGM, PIGN, PIGO, PIGP, PIGQ, PIGS, PIGT, PIGU, PIGV, PIGW, PIGX, PIGY, PIGZ, PIH1D1, PIH1D2, PIK3AP1, PIK3C2A, PIK3C2B, PIK3C3,
PIK3CA, PIK3CB, PIK3CD, PIK3IP1, PIK3R1, PIK3R2, PIK3R3, PIK3R4, PIK3R5, PIKFYVE, PIM1, PIM2, PIM3, PIMREG, PIN1, PIN4, PINK1, PINLYP, PINX1, PIP4K2A, PIP4K2B, PIP4K2C, PIP4P1, PIP4P2, PIP5K1A,
PIP5K1B, PIP5K1C, PIP5KL1, PIPOX, PIR, PISD, PITHD1, PITPNA, PITPNB, PITPNC1, PITPNM1, PITPNM2, PITPNM3, PITRM1, PITX1, PITX2, PITX3, PIWIL2, PIWIL4, PJA2, PJVK, PKD1, PKD1L2, PKD2, PKD2L2,
PKDCC, PKDREJ, PKHD1L1, PKIA, PKIB, PKIG, PKLR, PKM, PKMYT1, PKN1, PKN2, PKN3, PKNOX1, PKNOX2, PKP1, PKP2, PKP3, PKP4, PLA2G12A, PLA2G12B, PLA2G15, PLA2G4B, PLA2G4C, PLA2G4D, PLA2G6,
PLA2R1, PLAA, PLAAT1, PLAAT3, PLAAT4, PLAAT5, PLAC9, PLAG1, PLAGL1, PLAGL2, PLAT, PLAU, PLAUR, PLBD1, PLBD2, PLCB1, PLCB2, PLCB3, PLCB4, PLCD1, PLCD3, PLCD4, PLCG1, PLCG2, PLCH1,
PLCH2, PLCL1, PLCL2, PLCXD1, PLCXD2, PLCXD3, PLD1, PLD2, PLD3, PLD5, PLD6, PLEC, PLEK2, PLEKHA1, PLEKHA2, PLEKHA3, PLEKHA4, PLEKHA5, PLEKHA6, PLEKHA7, PLEKHA8, PLEKHB1, PLEKHB2, PLEKHD1, PLEKHF1,
PLEKHF2, PLEKHG1, PLEKHG2, PLEKHG3, PLEKHG4, PLEKHG4B, PLEKHG5, PLEKHG6, PLEKHH1, PLEKHH2, PLEKHH3, PLEKHJ1, PLEKHM1, PLEKHM2, PLEKHM3, PLEKHN1, PLEKHO1, PLEKHO2, PLGRKT, PLIN2, PLIN3, PLIN5, PLK2, PLK3, PLK4,
PLK5, PLLP, PLOD1, PLOD2, PLOD3, PLP2, PLPBP, PLPP1, PLPP3, PLPP4, PLPP5, PLPP6, PLPPR1, PLPPR2, PLPPR3, PLPPR5, PLRG1, PLS1, PLS3, PLSCR1, PLSCR2, PLSCR3, PLSCR4, PLTP, PLVAP,
PLXDC1, PLXDC2, PLXNA2, PLXNA3, PLXNB1, PLXNB2, PLXNC1, PLXND1, PM20D2, PMAIP1, PMEL, PMEPA1, PMF1, PMFBP1, PML, PMM1, PMM2, PMP22, PMPCA, PMPCB, PMS1, PMS2, PMVK, PNCK, PNISR,
PNKD, PNKP, PNMA1, PNMA2, PNMA8A, PNMA8B, PNMA8C, PNMT, PNN, PNO1, PNP, PNPLA2, PNPLA3, PNPLA4, PNPLA5, PNPLA6, PNPLA7, PNPLA8, PNPO, PNPT1, PNRC1, PNRC2, POC1A, POC1B, POC1B-GALNT4,
POC5, PODNL1, PODXL, PODXL2, POFUT1, POFUT2, POFUT3, POFUT4, POGK, POGLUT1, POGLUT2, POGLUT3, POGZ, POLA1, POLA2, POLB, POLD1, POLD2, POLD3, POLD4, POLDIP2, POLDIP3, POLE, POLE2, POLE3,
POLE4, POLG, POLG2, POLH, POLI, POLK, POLL, POLM, POLN, POLR1A, POLR1B, POLR1C, POLR1D, POLR1E, POLR1F, POLR1G, POLR1H, POLR2A, POLR2B, POLR2C, POLR2D, POLR2E, POLR2F, POLR2G, POLR2H,
POLR2I, POLR2J, POLR2J3, POLR2K, POLR2L, POLR2M, POLR3A, POLR3B, POLR3C, POLR3D, POLR3E, POLR3F, POLR3G, POLR3GL, POLR3H, POLR3K, POLRMT, POM121, POM121C, POM121L2, POMC, POMGNT1, POMGNT2, POMK, POMP,
POMT1, POMT2, POMZP3, PON2, POP1, POP4, POP5, POP7, POPDC1, POPDC3, POR, PORCN, POT1, POU2AF1, POU2F1, POU2F2, POU2F3, POU3F1, POU3F2, POU3F3, POU3F4, POU4F1, POU4F2, POU4F3, POU5F1,
POU6F1, POU6F2, PPA1, PPA2, PPAN, PPARA, PPARD, PPARGC1B, PPAT, PPCDC, PPCS, PPDPF, PPEF1, PPFIA1, PPFIA2, PPFIA3, PPFIA4, PPFIBP1, PPFIBP2, PPHLN1, PPIA, PPIB, PPIC, PPID, PPIE,
PPIF, PPIG, PPIH, PPIL1, PPIL2, PPIL3, PPIL4, PPIL6, PPIP5K2, PPL, PPM1A, PPM1B, PPM1D, PPM1E, PPM1F, PPM1G, PPM1H, PPM1J, PPM1K, PPM1L, PPM1M, PPM1N, PPME1, PPOX, PPP1CA,
PPP1CB, PPP1CC, PPP1R10, PPP1R11, PPP1R12A, PPP1R12B, PPP1R12C, PPP1R13B, PPP1R13L, PPP1R14A, PPP1R14B, PPP1R14C, PPP1R15A, PPP1R15B, PPP1R16A, PPP1R16B, PPP1R18, PPP1R1A, PPP1R1B, PPP1R2, PPP1R21, PPP1R26, PPP1R35, PPP1R36, PPP1R37,
PPP1R3B, PPP1R3C, PPP1R3D, PPP1R3E, PPP1R3F, PPP1R3G, PPP1R7, PPP1R8, PPP1R9A, PPP1R9B, PPP2CA, PPP2CB, PPP2R1A, PPP2R1B, PPP2R2A, PPP2R2C, PPP2R2D, PPP2R3A, PPP2R3B, PPP2R3C, PPP2R5A, PPP2R5B, PPP2R5C, PPP2R5D, PPP2R5E,
PPP3CA, PPP3CB, PPP3CC, PPP3R1, PPP4C, PPP4R1, PPP4R2, PPP4R3A, PPP4R3B, PPP4R4, PPP5C, PPP5D1P, PPP6C, PPP6R1, PPP6R2, PPP6R3, PPRC1, PPT1, PPT2, PPTC7, PPWD1, PQBP1, PRAC1, PRADC1, PRAF2,
PRAG1, PRAM1, PRAME, PRB2, PRC1, PRCC, PRCP, PRDM1, PRDM10, PRDM11, PRDM12, PRDM13, PRDM14, PRDM15, PRDM16, PRDM2, PRDM4, PRDM5, PRDM6, PRDM8, PRDX1, PRDX2, PRDX3, PRDX4, PRDX5,
PRDX6, PREB, PRELID1, PRELID2, PRELID3A, PRELID3B, PRELP, PREP, PREPL, PREX1, PREX2, PRH1, PRICKLE1, PRICKLE2, PRICKLE3, PRICKLE4, PRIM1, PRIM2, PRIMA1, PRIMPOL, PRKAA1, PRKAA2, PRKAB1, PRKAB2, PRKACA,
PRKACB, PRKAG1, PRKAG2, PRKAR1A, PRKAR1B, PRKAR2A, PRKAR2B, PRKCA, PRKCB, PRKCD, PRKCE, PRKCG, PRKCH, PRKCI, PRKCQ, PRKCSH, PRKCZ, PRKD1, PRKD2, PRKD3, PRKDC, PRKG1, PRKG2, PRKN, PRKRA,
PRKRIP1, PRKX, PRLHR, PRM1, PRM3, PRMT1, PRMT2, PRMT2IP, PRMT3, PRMT5, PRMT6, PRMT7, PRMT9, PRND, PRNP, PROC, PROCA1, PROCR, PRODH2, PROK2, PROKR1, PROKR2, PROM1, PRORP, PROS1,
PROSER1, PROSER2, PROSER3, PROX1, PRP4K, PRPF18, PRPF19, PRPF3, PRPF31, PRPF38A, PRPF38B, PRPF39, PRPF4, PRPF40A, PRPF40B, PRPF6, PRPF8, PRPH, PRPS1, PRPS2, PRPSAP1, PRPSAP2, PRR11, PRR12, PRR13,
PRR14, PRR14L, PRR15, PRR16, PRR18, PRR19, PRR29, PRR3, PRR35, PRR36, PRR4, PRR5, PRR5-ARHGAP8, PRR7, PRRC1, PRRC2A, PRRC2B, PRRC2C, PRRG1, PRRG2, PRRG3, PRRG4, PRRT1, PRRT1B, PRRT2,
PRRT3, PRRT4, PRRX1, PRRX2, PRSS12, PRSS16, PRSS21, PRSS22, PRSS23, PRSS27, PRSS35, PRSS50, PRSS51, PRSS8, PRTFDC1, PRTG, PRUNE1, PRUNE2, PRX, PRXL2A, PRXL2B, PRXL2C, PSAP, PSAT1, PSCA,
PSD, PSD2, PSD3, PSD4, PSEN1, PSEN2, PSENEN, PSIP1, PSKH1, PSMA1, PSMA2, PSMA3, PSMA4, PSMA5, PSMA6, PSMA7, PSMA8, PSMB1, PSMB10, PSMB11, PSMB2, PSMB3, PSMB4, PSMB5, PSMB6,
PSMB7, PSMB8, PSMB9, PSMC1, PSMC2, PSMC3, PSMC3IP, PSMC4, PSMC5, PSMC6, PSMD1, PSMD10, PSMD11, PSMD12, PSMD13, PSMD14, PSMD2, PSMD3, PSMD4, PSMD5, PSMD6, PSMD7, PSMD8, PSMD9, PSME1,
PSME2, PSME3, PSME3IP1, PSME4, PSMF1, PSMG1, PSMG2, PSMG3, PSMG4, PSORS1C1, PSORS1C2, PSPC1, PSPH, PSRC1, PSTK, PSTPIP2, PTAR1, PTBP1, PTBP2, PTBP3, PTCD1, PTCD2, PTCD3, PTCH1, PTCH2,
PTCHD1, PTCHD4, PTDSS1, PTDSS2, PTEN, PTER, PTF1A, PTGDR, PTGDS, PTGER1, PTGER2, PTGER3, PTGER4, PTGES, PTGES2, PTGES3, PTGES3L, PTGFRN, PTGIR, PTGIS, PTGR1, PTGR2, PTGR3, PTGS1, PTGS2,
PTH1R, PTH2R, PTHLH, PTK2, PTK2B, PTK6, PTK7, PTMA, PTMS, PTN, PTOV1, PTP4A1, PTP4A2, PTP4A3, PTPA, PTPDC1, PTPMT1, PTPN1, PTPN11, PTPN12, PTPN13, PTPN14, PTPN18, PTPN2, PTPN21,
PTPN22, PTPN23, PTPN3, PTPN4, PTPN5, PTPN6, PTPN7, PTPN9, PTPRA, PTPRB, PTPRC, PTPRD, PTPRE, PTPRF, PTPRG, PTPRH, PTPRJ, PTPRK, PTPRM, PTPRN, PTPRN2, PTPRO, PTPRR, PTPRS, PTPRT,
PTPRU, PTPRZ1, PTRH1, PTRH2, PTRHD1, PTS, PTTG1, PTTG1IP, PUDP, PUF60, PUM1, PUM2, PUM3, PURA, PURB, PURG, PUS1, PUS10, PUS3, PUS7, PUS7L, PUSL1, PVALB, PVR, PWP1,
PWWP2A, PWWP2B, PWWP3A, PXDC1, PXDN, PXK, PXMP2, PXMP4, PXN, PXT1, PXYLP1, PYCARD, PYCR1, PYCR2, PYCR3, PYDC1, PYGB, PYGL, PYGM, PYGO1, PYGO2, PYM1, PYROXD1, PYROXD2, PYURF,
PYY, QARS1, QDPR, QKI, QNG1, QPCT, QPCTL, QPRT, QRFP, QRFPR, QRICH1, QRSL1, QSER1, QSOX1, QSOX2, QTGAL, QTMAN, QTRT1, QTRT2, R3HCC1, R3HCC1L, R3HDM1, R3HDM2, R3HDM4, RAB10,
RAB11A, RAB11B, RAB11FIP1, RAB11FIP2, RAB11FIP3, RAB11FIP4, RAB11FIP5, RAB12, RAB13, RAB14, RAB15, RAB17, RAB18, RAB19, RAB1A, RAB1B, RAB20, RAB21, RAB22A, RAB23, RAB24, RAB25, RAB26, RAB27A, RAB27B,
RAB28, RAB29, RAB2A, RAB2B, RAB30, RAB31, RAB32, RAB33A, RAB33B, RAB34, RAB35, RAB36, RAB37, RAB38, RAB39A, RAB39B, RAB3A, RAB3B, RAB3C, RAB3D, RAB3GAP1, RAB3GAP2, RAB3IL1, RAB3IP, RAB40B,
RAB40C, RAB42, RAB43, RAB4A, RAB4B, RAB5A, RAB5B, RAB5C, RAB5IF, RAB6A, RAB6B, RAB6D, RAB7A, RAB7B, RAB8A, RAB8B, RAB9A, RAB9B, RABAC1, RABEP1, RABEP2, RABEPK, RABGAP1, RABGAP1L, RABGEF1,
RABGGTA, RABGGTB, RABIF, RABL2A, RABL2B, RABL3, RABL6, RAC1, RAC2, RAC3, RACGAP1, RACK1, RAD1, RAD17, RAD18, RAD21, RAD21L1, RAD23A, RAD23B, RAD50, RAD51, RAD51AP1, RAD51AP2, RAD51B, RAD51C,
RAD51D, RAD52, RAD54B, RAD54L, RAD54L2, RAD9A, RAD9B, RADIL, RADX, RAE1, RAET1G, RAF1, RAG1, RAG2, RAI1, RAI14, RAI2, RALA, RALB, RALBP1, RALGAPA1, RALGAPA2, RALGAPB, RALGDS, RALGPS1,
RALGPS2, RALY, RALYL, RAMAC, RAMP1, RAMP2, RAMP3, RAN, RANBP1, RANBP10, RANBP17, RANBP2, RANBP3, RANBP3L, RANBP6, RANBP9, RANGAP1, RANGRF, RAP1A, RAP1B, RAP1GAP, RAP1GAP2, RAP1GDS1, RAP2A, RAP2B,
RAP2C, RAPGEF1, RAPGEF2, RAPGEF3, RAPGEF4, RAPGEF5, RAPGEF6, RAPGEFL1, RAPH1, RARA, RARG, RARRES1, RARRES2, RARS1, RARS2, RASA1, RASA2, RASA3, RASA4, RASAL1, RASAL2, RASD1, RASD2, RASEF, RASGEF1A,
RASGEF1B, RASGEF1C, RASGRF1, RASGRF2, RASGRP1, RASGRP2, RASGRP3, RASGRP4, RASIP1, RASL10B, RASL11A, RASL11B, RASL12, RASSF1, RASSF10, RASSF2, RASSF4, RASSF5, RASSF6, RASSF7, RASSF8, RAVER1, RAVER2, RAX, RB1,
RB1CC1, RBAK, RBAK-RBAKDN, RBBP4, RBBP5, RBBP6, RBBP7, RBBP8, RBBP8NL, RBBP9, RBCK1, RBFA, RBFOX2, RBFOX3, RBIS, RBKS, RBL1, RBL2, RBM10, RBM11, RBM12, RBM12B, RBM14, RBM15, RBM15B,
RBM17, RBM18, RBM19, RBM20, RBM22, RBM23, RBM24, RBM25, RBM26, RBM27, RBM28, RBM3, RBM33, RBM34, RBM38, RBM39, RBM4, RBM42, RBM43, RBM45, RBM47, RBM48, RBM4B, RBM5, RBM6,
RBM7, RBM8A, RBMS1, RBMS2, RBMS3, RBMX, RBMX2, RBMXL1, RBP1, RBP5, RBPJ, RBPJL, RBPMS, RBPMS2, RBSN, RBX1, RC3H1, RC3H2, RCAN1, RCAN2, RCAN3, RCBTB1, RCBTB2, RCC1, RCC1L,
RCC2, RCCD1, RCE1, RCHY1, RCL1, RCN1, RCN2, RCN3, RCOR1, RCOR2, RCOR3, RCSD1, RD3, RDH10, RDH11, RDH12, RDH13, RDH14, RDX, REC8, RECK, RECQL, RECQL4, RECQL5, REDIC1,
REEP2, REEP3, REEP4, REEP5, REEP6, REL, RELA, RELB, RELCH, RELL1, RELL2, RELN, RELT, REM2, REN, RENBP, REPIN1, REPS1, RER1, RERE, RERG, RESF1, RESP18, REST, RET,
RETREG1, RETREG2, RETREG3, RETSAT, REV1, REV3L, REX1BD, REXO1, REXO2, REXO4, REXO5, RFC1, RFC2, RFC3, RFC4, RFC5, RFESD, RFFL, RFK, RFLNA, RFNG, RFPL2, RFPL3, RFT1, RFTN1,
RFTN2, RFWD3, RFX1, RFX2, RFX3, RFX4, RFX5, RFX6, RFX7, RFX8, RFXANK, RFXAP, RGCC, RGL1, RGL2, RGL3, RGMA, RGMB, RGP1, RGR, RGS10, RGS11, RGS12, RGS14, RGS16,
RGS17, RGS19, RGS2, RGS20, RGS22, RGS3, RGS5, RGS6, RGS7, RGS7BP, RGS8, RGS9, RGS9BP, RHAG, RHBDD1, RHBDD2, RHBDD3, RHBDF1, RHBDF2, RHBDL1, RHBDL3, RHBG, RHCE, RHCG, RHEB,
RHEBL1, RHNO1, RHOA, RHOB, RHOBTB1, RHOBTB2, RHOBTB3, RHOC, RHOD, RHOF, RHOG, RHOH, RHOQ, RHOT1, RHOT2, RHOV, RHPN1, RHPN2, RIBC1, RIBC2, RIC1, RIC3, RIC8A, RIC8B, RICTOR,
RIDA, RIF1, RIGI, RILP, RILPL1, RILPL2, RIMBP2, RIMKLA, RIMKLB, RIMOC1, RIMS1, RIMS2, RIMS3, RIMS4, RIN1, RIN3, RING1, RINL, RINT1, RIOK1, RIOK2, RIOK3, RIOX1, RIOX2, RIPK1,
RIPK2, RIPK3, RIPK4, RIPOR1, RIPOR2, RIPOR3, RIPPLY2, RIPPLY3, RIT1, RITA1, RLBP1, RLF, RLIG1, RLIM, RLN3, RMC1, RMDN1, RMDN2, RMDN3, RMI1, RMI2, RMND1, RMND5A, RMND5B, RMP64,
RNASE11, RNASE4, RNASE6, RNASEH1, RNASEH2A, RNASEH2B, RNASEH2C, RNASEK, RNASEK-C17orf49, RNASET2, RND1, RND2, RNF10, RNF103, RNF11, RNF111, RNF112, RNF113A, RNF114, RNF115, RNF121, RNF122, RNF123, RNF125, RNF126,
RNF13, RNF130, RNF135, RNF138, RNF139, RNF14, RNF141, RNF144A, RNF144B, RNF145, RNF146, RNF149, RNF150, RNF151, RNF152, RNF157, RNF166, RNF167, RNF168, RNF169, RNF170, RNF175, RNF180, RNF181, RNF182,
RNF185, RNF186, RNF187, RNF19A, RNF19B, RNF2, RNF20, RNF207, RNF208, RNF212, RNF212B, RNF213, RNF214, RNF215, RNF216, RNF217, RNF220, RNF225, RNF227, RNF24, RNF25, RNF26, RNF31, RNF32, RNF34,
RNF38, RNF39, RNF4, RNF40, RNF41, RNF43, RNF44, RNF5, RNF6, RNF7, RNF8, RNFT1, RNFT2, RNGTT, RNH1, RNLS, RNMT, RNPC3, RNPEP, RNPEPL1, RNPS1, RO60, ROBO1, ROBO2, ROBO3,
ROBO4, ROCK1, ROCK2, ROGDI, ROM1, ROMO1, ROPN1L, ROR1, ROR2, RORA, RORB, RP1, RP1L1, RP2, RP9, RPA1, RPA2, RPA3, RPAIN, RPAP1, RPAP2, RPAP3, RPE, RPF1, RPF2,
RPGR, RPGRIP1, RPGRIP1L, RPH3AL, RPIA, RPL10, RPL10A, RPL11, RPL12, RPL13, RPL13A, RPL14, RPL15, RPL17, RPL17-C18orf32, RPL18, RPL18A, RPL19, RPL21, RPL22, RPL22L1, RPL23, RPL23A, RPL24, RPL26,
RPL26L1, RPL27, RPL27A, RPL28, RPL29, RPL3, RPL30, RPL31, RPL32, RPL34, RPL35, RPL35A, RPL36, RPL36A, RPL36A-HNRNPH2, RPL36AL, RPL37, RPL37A, RPL38, RPL39, RPL39L, RPL3L, RPL4, RPL41, RPL5,
RPL6, RPL7, RPL7A, RPL7L1, RPL8, RPL9, RPLP0, RPLP1, RPLP2, RPN1, RPN2, RPP14, RPP21, RPP25, RPP25L, RPP30, RPP38, RPP40, RPRD1A, RPRD1B, RPRD2, RPRM, RPRML, RPS10, RPS10-NUDT3,
RPS11, RPS12, RPS13, RPS14, RPS15, RPS15A, RPS16, RPS17, RPS18, RPS19, RPS19BP1, RPS2, RPS20, RPS21, RPS23, RPS24, RPS25, RPS26, RPS27, RPS27A, RPS27L, RPS28, RPS29, RPS3, RPS3A,
RPS4X, RPS4Y1, RPS5, RPS6, RPS6KA1, RPS6KA2, RPS6KA3, RPS6KA4, RPS6KA5, RPS6KA6, RPS6KB1, RPS6KB2, RPS6KC1, RPS6KL1, RPS7, RPS8, RPS9, RPSA, RPTOR, RPUSD1, RPUSD2, RPUSD3, RPUSD4, RRAD, RRAGA,
RRAGB, RRAGC, RRAGD, RRAS, RRAS2, RRBP1, RREB1, RRM1, RRM2, RRM2B, RRN3, RRP1, RRP12, RRP15, RRP1B, RRP36, RRP7A, RRP8, RRP9, RRS1, RSAD1, RSAD2, RSBN1, RSBN1L, RSF1,
RSL1D1, RSL24D1, RSPH1, RSPH14, RSPH3, RSPH4A, RSPH6A, RSPH9, RSPO2, RSPO3, RSPO4, RSPRY1, RSRC1, RSRC2, RSRP1, RSU1, RTBDN, RTCA, RTCB, RTEL1, RTEL1-TNFRSF6B, RTF1, RTF2, RTKN, RTKN2,
RTL10, RTL5, RTL6, RTL8A, RTL8B, RTL8C, RTN1, RTN2, RTN3, RTN4, RTN4IP1, RTN4R, RTN4RL1, RTN4RL2, RTP4, RTRAF, RTTN, RUBCN, RUFY1, RUFY2, RUFY4, RUMY1, RUMY2, RUNDC1, RUNDC3A,
RUNDC3B, RUNX1, RUNX1T1, RUNX2, RUSC1, RUSC2, RUSF1, RUVBL1, RUVBL2, RWDD1, RWDD2A, RWDD2B, RWDD3, RWDD4, RXFP1, RXFP3, RXFP4, RXRA, RXRB, RXYLT1, RYBP, RYK, RYR1, RYR2, RYR3,
S100A1, S100A10, S100A11, S100A13, S100A14, S100A16, S100A2, S100A4, S100A6, S100PBP, S100Z, S1PR1, S1PR2, S1PR3, S1PR5, SAAL1, SAC3D1, SACK1A, SACK1B, SACK1D, SACK1E, SACK1F, SACK1G, SACK1H, SACM1L,
SACS, SAE1, SAFB, SAFB2, SALL1, SALL2, SALL3, SALL4, SAMD10, SAMD11, SAMD12, SAMD13, SAMD14, SAMD15, SAMD3, SAMD4A, SAMD4B, SAMD5, SAMD8, SAMD9, SAMHD1, SAMM50, SAMSN1, SAMTOR, SANBR,
SAP130, SAP18, SAP25, SAP30, SAP30BP, SAP30L, SAPCD1, SAPCD2, SAR1A, SAR1B, SARAF, SARM1, SARNP, SARS1, SARS2, SART1, SART3, SASS6, SAT1, SAT2, SATB1, SATB2, SATL1, SAV1, SAXO1,
SAXO2, SAXO4, SAXO5, SAXO6, SAYSD1, SBDS, SBF1, SBF2, SBK1, SBK2, SBK3, SBNO1, SBNO2, SBSPON, SC5D, SCAF1, SCAF11, SCAF4, SCAF8, SCAI, SCAMP1, SCAMP2, SCAMP3, SCAMP4, SCAMP5,
SCAND1, SCAND3, SCAP, SCAPER, SCARA3, SCARB1, SCARB2, SCARF2, SCCPDH, SCD, SCD5, SCFD1, SCFD2, SCG2, SCG3, SCG5, SCGB1A1, SCGB2B2, SCGB3A1, SCGB3A2, SCGN, SCHIP1, SCIN, SCLT1, SCLY,
SCMH1, SCML1, SCML2, SCN1B, SCN3A, SCN3B, SCN4B, SCN5A, SCN7A, SCN8A, SCN9A, SCNM1, SCNN1A, SCNN1B, SCNN1G, SCO1, SCO2, SCOC, SCP2, SCPEP1, SCRIB, SCRN1, SCRN2, SCRN3, SCRT1,
SCRT2, SCTR, SCUBE1, SCUBE2, SCUBE3, SCX, SCYL1, SCYL2, SCYL3, SDAD1, SDC1, SDC2, SDC3, SDC4, SDCBP, SDCBP2, SDCCAG8, SDE2, SDF2, SDF2L1, SDF4, SDHA, SDHAF1, SDHAF2, SDHAF3,
SDHAF4, SDHB, SDHC, SDHD, SDK1, SDK2, SDR39U1, SDS, SDSL, SEC11A, SEC11C, SEC13, SEC14L1, SEC14L2, SEC14L3, SEC14L4, SEC14L5, SEC16A, SEC22A, SEC22B, SEC22C, SEC23A, SEC23B, SEC23IP, SEC24A,
SEC24B, SEC24C, SEC24D, SEC31A, SEC31B, SEC61A1, SEC61A2, SEC61B, SEC61G, SEC62, SEC63, SECISBP2, SECISBP2L, SEH1L, SEL1L, SEL1L2, SEL1L3, SELENBP1, SELENOF, SELENOH, SELENOI, SELENOK, SELENOM, SELENON, SELENOO,
SELENOS, SELENOT, SELENOV, SELENOW, SELPLG, SEM1, SEMA3A, SEMA3B, SEMA3C, SEMA3D, SEMA3E, SEMA3F, SEMA4A, SEMA4B, SEMA4C, SEMA4D, SEMA4F, SEMA4G, SEMA5A, SEMA5B, SEMA6A, SEMA6C, SEMA6D, SEMA7A, SENP1,
SENP2, SENP3, SENP3-EIF4A1, SENP5, SENP6, SENP7, SENP8, SEPHS1, SEPHS2, SEPSECS, SEPTIN1, SEPTIN10, SEPTIN11, SEPTIN12, SEPTIN2, SEPTIN4, SEPTIN5, SEPTIN6, SEPTIN7, SEPTIN8, SEPTIN9, SERAC1, SERBP1, SERF2, SERGEF,
SERHL2, SERINC1, SERINC2, SERINC3, SERINC4, SERINC5, SERP1, SERP2, SERPINB1, SERPINB6, SERPINB9, SERPIND1, SERPINE1, SERPINE2, SERPING1, SERPINH1, SERPINI1, SERTAD1, SERTAD2, SERTAD3, SERTAD4, SERTM1, SESN1, SESN2, SESN3,
SESTD1, SET, SETBP1, SETD1A, SETD1B, SETD2, SETD3, SETD4, SETD5, SETD6, SETD7, SETD9, SETDB1, SETDB2, SETMAR, SETX, SEZ6, SEZ6L, SEZ6L2, SF1, SF3A1, SF3A2, SF3A3, SF3B1, SF3B2,
SF3B3, SF3B4, SF3B5, SF3B6, SFI1, SFMBT1, SFMBT2, SFPQ, SFR1, SFRP1, SFRP2, SFRP5, SFSWAP, SFT2D1, SFT2D2, SFT2D3, SFTA2, SFTA3, SFTPC, SFXN1, SFXN2, SFXN3, SFXN4, SFXN5, SGCB,
SGCE, SGF29, SGIP1, SGK1, SGK2, SGK3, SGMS1, SGMS2, SGO1, SGO2, SGPL1, SGPP1, SGPP2, SGSH, SGSM1, SGSM2, SGSM3, SGTA, SGTB, SH2B1, SH2B2, SH2B3, SH2D1B, SH2D2A, SH2D3A,
SH2D4A, SH2D4B, SH2D5, SH2D6, SH2D7, SH3BGR, SH3BGRL, SH3BGRL2, SH3BGRL3, SH3BP1, SH3BP2, SH3BP4, SH3BP5, SH3BP5L, SH3D19, SH3GL1, SH3GL2, SH3GL3, SH3GLB1, SH3GLB2, SH3KBP1, SH3PXD2A, SH3PXD2B, SH3RF1, SH3RF2,
SH3RF3, SH3TC1, SH3TC2, SH3YL1, SHANK1, SHANK2, SHANK3, SHARPIN, SHB, SHBG, SHC1, SHC2, SHC3, SHC4, SHCBP1, SHD, SHE, SHF, SHFL, SHISA2, SHISA3, SHISA4, SHISA5, SHISA6, SHISA7,
SHISA8, SHISA9, SHISAL2A, SHISAL2B, SHKBP1, SHLD1, SHLD2, SHLD3, SHMT1, SHMT2, SHOC1, SHOC2, SHOX, SHOX2, SHPK, SHPRH, SHQ1, SHROOM1, SHROOM2, SHROOM3, SHROOM4, SIAH1, SIAH2, SIAH3, SIDT1
